Set: orofacial clefts
Species: Homo sapiens
Database: Harmonizome dataset GAD Gene-Disease Associations
Description: disease cluster belonging to disease group developmental (Genetic Association Database)
Set type: disease
Association: gene-disease associations curated from genetic association studies
Measurement: genetic association by data aggregation from genome-wide association and other genetic association studies

Genes (12):
- BHMT (betaine--homocysteine S-methyltransferase)
- BHMT2 (betaine--homocysteine S-methyltransferase 2)
- CBS (cystathionine beta-synthase)
- CHDH (choline dehydrogenase)
- CHKA (choline kinase alpha)
- MTHFD1 (methylenetetrahydrofolate dehydrogenase, cyclohydrolase and formyltetrahydrofolate synthetase 1)
- MTHFR (methylenetetrahydrofolate reductase)
- MTR (5-methyltetrahydrofolate-homocysteine methyltransferase)
- MTRR (5-methyltetrahydrofolate-homocysteine methyltransferase reductase)
- PCYT1A (phosphate cytidylyltransferase 1A, choline)
- PEMT (phosphatidylethanolamine N-methyltransferase)
- TCN2 (transcobalamin 2)
